Kinase: MAP2K3 (mitogen-activated protein kinase kinase 3)
Species: Homo sapiens
Database: KEA3, ARCHS4.coexp library
Content: genes co-expressed with the kinase across public RNA-seq samples

Co-expressed genes (300):
ABCD1, ABTB1, ABTB2, ACSL1, ADAM8, ADGRE1, ADGRE2, ADGRE3, ADGRE5, ADGRG3, ADIPOR1, ALAS2, ALOX5, AMPD3, ANXA11, AP5B1, APOBEC3B, APOBR, AQP9, ARAF, ARAP1, ARHGAP4, ARHGAP45, ARHGAP9, ARID5A,
ARPC1B, ARRB2, ATG16L2, ATOSB, BCL3, BLVRB, C1QA, C5AR1, CAPZB, CCDC88B, CCL2, CCND3, CCR1, CD14, CD300LB, CD4, CD68, CD83, CEACAM3, CEBPB, CFP, CHST15, CLDN4, CLEC7A, CNPY3,
CORO1A, CORO7, COTL1, CREG1, CSF2RB, CSK, CSRNP1, CTDSP1, CTSA, CTSS, CTSZ, CXCL16, CXCR1, CXCR2, CYBA, CYTH4, DMTN, DOK3, DOT1L, DPEP2, DPP7, EFHD2, EHBP1L1, EHD1, ELF4,
ELL, EMILIN2, EPB42, ETS2, FAM157A, FBRS, FBXO7, FCER1G, FCGRT, FERMT3, FFAR2, FGR, FMNL1, FOLR2, FOSL1, FPR1, FPR2, FTH1, FURIN, FXYD5, GMIP, GMPR, GNAI2, GNB2, GPSM3,
GPX1, GRAMD1A, GRK2, GRK6, GRN, GYPC, HCK, HCLS1, HK3, HLA-A, HLA-B, HLA-C, HLA-E, HLX, HPS1, ICAM1, ICAM3, IER3, IFI30, IFNGR2, IKBKG, IL15RA, IL17RA, IL1RN, IL4R,
IL6R, IRAK2, IRF5, ITGAX, ITGB2, ITM2B, ITPRIP, KCNQ1, KDM6B, KLHL21, LAPTM5, LCP2, LGALS9, LILRA2, LILRA3, LILRA6, LILRB2, LILRB3, LILRB4, LITAF, LRP10, LRRC25, LSP1, LYL1, LYN,
MAN2B1, MAP3K11, MAPKAPK2, MARCHF2, MBOAT7, MED25, METRNL, MGAT1, MMP25, MOB2, MOB3A, MPP1, MVP, MYO1F, MYO9B, NADK, NAPA, NATD1, NBEAL2, NCF1, NCF1B, NCF1C, NCF2, NCF4, NCOA4,
NEURL3, NFAM1, NFATC1, NFKB2, NFKBIA, NINJ1, NPL, NR1H2, OAZ1, OGFR, OR2W3, OSCAR, PACSIN2, PADI4, PARVG, PHOSPHO1, PIK3R5, PILRA, PIM3, PLAUR, PLBD1, PLCB2, PLEK, PLEKHM1, PLEKHO1,
PLEKHO2, PNP, PPIF, PPP1R15A, PPP1R18, PRKCD, PRSS8, PSAP, PTAFR, PTPN6, PTPRJ, R3HDM4, RAB5C, RAB7B, RARA, RASGRP4, RASSF5, RBM38, RELB, RELT, RHBDF2, RHOG, RILP, RIN3, RNF10,
RNF149, RNF19B, RPS6KA1, SBNO2, SECTM1, SH2B3, SH3TC1, SHKBP1, SIGLEC14, SIGLEC5, SIGLEC9, SIPA1, SIRPA, SIRPB1, SIRPB2, SLC11A1, SLC15A3, SLC25A37, SLC25A39, SLC43A2, SMAP2, SMOX, SOCS3, SPHK1, SPI1,
SPSB1, SQOR, SQSTM1, SRC, STAT6, STK10, STK40, STX11, STX4, STXBP2, TACSTD2, TAGLN2, TALDO1, TBXAS1, TCIRG1, TESC, TFE3, TFEB, TGFB1, THEMIS2, TICAM1, TLN1, TLR2, TLR8, TM4SF1,
TMBIM1, TMEM140, TNFAIP2, TNFRSF10C, TNFRSF12A, TNFRSF1A, TNFRSF1B, TNFSF13, TNIP1, TOM1, TRIM58, TYMP, TYROBP, UNC13D, UNC93B1, USP12, VASP, VPS37B, WAS, WDR1, WIPF1, ZBTB7B, ZC3H12A, ZDHHC18, ZYX
